Lymphocyte cells, Cystic adenomatoid
Homo sapiens, singleCellBase

Subtypes: Innate lymphoid cells (ILCs)
Papers: Single-cell transcriptome profiling reveals the mechanism of abnormal proliferation of epithelial cells in congenital cystic adenomatoid malformation
Tissue: Cystic adenomatoid

Markers, PMID 32979365 (5):
GZMA GZMB KLRC1 KLRF1 NKG7
